Organism: Homo sapiens
Source: Harmonizome dataset TargetScan Predicted Nonconserved microRNA Targets
Set type: microRNA
Association: target gene-microRNA associations predicted using nonconserved miRNA seed sequences
Measurement: association by computational motif search

Genes (52):
MRPL10, PCBP3, CMYA5, BGN, SLC25A45, CKLF, ASPHD2, SOBP, RNF166, WASF2, TRAPPC2L, ZIC4, DEGS2, KDM6B, MMP25, PNPLA2, JADE2, FOXE1, PLA2G2F, TULP3, MOK, SLC25A10, OTX1, MNX1, RUNX1,
C8orf82, KNDC1, ZFTA, CYB5R3, FAM110B, FNBP1, NMNAT2, MUC5B, STIM2, TNKS, GIT2, TAFA5, LOC100130705, GSTZ1, NKX3-2, RAB40C, BEND4, TBXA2R, CAMKK1, HSD17B1, EIF3B, ATP6V1B1, TTC22, EXOSC6, TGFB2,
ARL4C, CAMTA2

Gene list: hsa-miR-2277-5p
Link: http://www.targetscan.org/cgi-bin/targetscan/vert_70/targetscan.cgi?mirg=hsa-miR-2277-5p
